# phosphatidylinositol 3-kinase/protein kinase B signal transduction

Organism: Candida albicans SC5314
Source: Gene Ontology annotations
Aspect: biological process
Evidence codes: IBA biological aspect of ancestor

An intracellular signaling cassette that starts with phosphatidylinositol 3-kinase (PI3K) activation, production of phosphatidylinositol 3-phosphate (PI3P), activation of PDK1, which recruits and ending with the activation of protein kinase B (PKB, also known as Akt). PI3K is activated by cell surface receptors. Note that PTEN is an inhibitor of the pathway.

Genes annotated directly (1):
- TEP1 (putative phosphatidylinositol-3,4,5-trisphosphate 3-phosphatase): involved in, IBA

Identifier: GO:0043491
Synonyms: phosphatidylinositol 3-kinase signaling/protein kinase B signal transduction; PI3K-PKB/Akt pathway; PI3K/Akt signal transduction; PI3K/PKB signal transduction
Parent terms: is a intracellular signaling cassette
